Atractaspis microlepidota microlepidota: curated Gene Ontology annotations
Source: UniProt-GOA
Evidence codes: ISS sequence or structural similarity

ATP hydrolysis activity (molecular function, GO:0016887)
- ACTA1 (Actin, alpha skeletal muscle): enables, ISS
